PMC8046804-41467 2021 22478 MOESM11 ESM.xlsx-Del AA-TCGA-Unnamed 39 TEAD1
Homo sapiens, Enrichr library Rummagene transcription factors

Study: PMC8046804
Set type: gene sets mined from supplementary tables of open-access papers
Resource: https://rummagene.com/

Genes (110):
ZNF696 EXOSC4 ADCY8 SPATC1 ZFAT LYNX1 SCX CYP11B1 SLC33A2 TOP1MT LRRC24 WDR97 MAF1 FOXH1 ZNF707 ZNF250 OC90 OPLAH JRK CHRAC1 ARC ST3GAL1 ASAP1 CYP11B2 LY6E
BOP1 ARHGAP39 HGH1 ADGRB1 RPL8 PPP1R16A KCNQ3 RHPN1 EEF1D MAPK15 KIFC2 NRBP2 ZNF7 EFR3A CCDC166 PLEC SCRT1 HHLA1 CCN4 ZFP41 FAM135B CYRIB GSDMD GRINA NDRG1
PARP10 ADCK5 SLA SLC39A4 DGAT1 KHDRBS3 CATSPERQ DENND3 PYCR3 KCNK9 COMMD5 SACK1H MAFA SLC52A2 DNAAF11 GPIHBP1 LYPD2 EPPK1 LY6H PTP4A3 ZFTRAF1 PUF60 RECQL4 LY6K VPS28
LYNX1-SLURP2 SLC52A1 NAPRT SHARPIN GSDMC MROH1 GPT PHF20L1 CYC1 SLC45A4 CPSF1 SLURP1 TIGD5 COL22A1 SCRIB ZNF623 AGO2 ZNF251 LRRC14 TONSL TRAPPC9 ZC3H3 MROH6 GFUS TMEM71
THEM6 GPR20 PSCA PTK2 FBXL6 HSF1 GPAA1 GML LY6D TG
